Organism: Bos taurus
Source: Gene Ontology annotations
Aspect: biological process
Evidence codes: ISS sequence or structural similarity

Genes annotated directly (1):
- SEPTIN7 (septin 7): involved in, ISS

GO term: regulation of embryonic cell shape
Any process that modulates the surface configuration of an embryonic cell.
Identifier: GO:0016476
Parent terms: is a regulation of cell shape; is a regulation of embryonic development
